Phenotype: reproductive system physiology variant
Species: Caenorhabditis elegans
Database: WormBase phenotype annotations
Description: Animals exhibit variations in any physical or chemical process required for cells as a collective unit of the reproductive system to carry out their normal functions or activities or be able to perceive and respond to stimuli, compared to control animals.
Identifier: WBPhenotype:0000613
Parent terms: is a organ system physiology phenotype
Child terms with annotated genes: fertility phenotype (4128); fertilization defective (26); vulval muscle physiology variant (1); somatic gonad physiology variant (26); male gonad development variant (149)
Further genes annotated only to more specific terms: 4146

Genes whose perturbation gives this phenotype (5):
- cku-80 (ATP-dependent DNA helicase II subunit 2;Ku C-terminal domain-containing protein;Ku_PK_bind domain-containing protein): (RNAi) WBPaper00026682
- elo-2 (Long chain fatty acid elongase 2): (RNAi) WBPaper00005728
- hlh-17 (Helix-loop-helix protein 17): (RNAi) WBPaper00026651
- hlh-31 (BHLH domain-containing protein): (RNAi) WBPaper00026651
- hlh-32 (BHLH domain-containing protein): (RNAi) WBPaper00026651
